Organism: Homo sapiens
Source: Human Phenotype Ontology gene annotations

Genes with this phenotype in their diseases (4):
- ATP1A2 (ATPase Na+/K+ transporting subunit alpha 2): Familial or sporadic hemiplegic migraine (ORPHA:569, frequent)
- SCN1A (sodium voltage-gated channel alpha subunit 1): Familial or sporadic hemiplegic migraine (ORPHA:569, frequent)
- CACNA1A (calcium voltage-gated channel subunit alpha1 A): Familial or sporadic hemiplegic migraine (ORPHA:569, frequent)
- PRRT2 (proline rich transmembrane protein 2): Familial or sporadic hemiplegic migraine (ORPHA:569, frequent)

Phenotype: Dissociated sensory loss
A pattern of sensory loss with selective loss of touch sensation and proprioception without loss of pain and temperature, or vice-versa.
Identifier: HP:0010835
Parent terms: is a Somatic sensory dysfunction
